WP_COMPLEMENT_AND_COAGULATION_CASCADES
Mus musculus, MSigDB 2026.2.Mm, WikiPathways

Complement and coagulation cascades

Exact source: WP449

Members (61):
- A2m (alpha-2-macroglobulin)
- Bdkrb1 (bradykinin receptor, beta 1)
- C1qa (complement component 1, q subcomponent, alpha polypeptide)
- C1qb (complement component 1, q subcomponent, beta polypeptide)
- C1qc (complement component 1, q subcomponent, C chain)
- C1ra (complement component 1, r subcomponent A)
- C1s1 (complement component 1, s subcomponent 1)
- C2 (complement C2)
- C3 (complement component 3)
- C3ar1 (complement component 3a receptor 1)
- C4b (complement C4B)
- C4bp (complement component 4 binding protein)
- C5ar1 (complement component 5a receptor 1)
- C6 (complement component 6)
- C7 (complement component 7)
- C8g (complement component 8, gamma polypeptide)
- C9 (complement component 9)
- Cd46 (CD46 antigen, complement regulatory protein)
- Cd55 (CD55 molecule, decay accelerating factor for complement)
- Cd55b (CD55 molecule, decay accelerating factor for complement B)
- Cd59a (CD59a antigen)
- Cfb (complement factor B)
- Cfd (complement factor D)
- Cfh (complement component factor h)
- Cfi (complement component factor i)
- Cpb2 (carboxypeptidase B2)
- Cr1l (complement C3b/C4b receptor 1 like)
- Cr2 (complement receptor 2)
- F10 (coagulation factor X)
- F11 (coagulation factor XI)
- F12 (coagulation factor XII (Hageman factor))
- F13b (coagulation factor XIII, beta subunit)
- F2 (coagulation factor II)
- F2r (coagulation factor II thrombin receptor)
- F3 (coagulation factor III, tissue factor)
- F5 (coagulation factor V)
- F7 (coagulation factor VII)
- F8 (coagulation factor VIII)
- F9 (coagulation factor IX)
- Fgb (fibrinogen beta chain)
- Hc (hemolytic complement)
- Klkb1 (kallikrein B, plasma 1)
- Kng1 (kininogen 1)
- Masp1 (MBL associated serine protease 1)
- Masp2 (MBL associated serine protease 2)
- Mbl1 (mannose-binding lectin (protein A) 1)
- Plat (plasminogen activator, tissue)
- Plau (plasminogen activator, urokinase)
- Plaur (plasminogen activator, urokinase receptor)
- Plg (plasminogen)
- Proc (protein C)
- Pros1 (protein S (alpha))
- Serpina5 (serine (or cysteine) peptidase inhibitor, clade A, member 5)
- Serpinc1 (serine (or cysteine) peptidase inhibitor, clade C (antithrombin), member 1)
- Serpind1 (serine (or cysteine) peptidase inhibitor, clade D, member 1)
- Serpine1 (serine (or cysteine) peptidase inhibitor, clade E, member 1)
- Serpinf2 (serine (or cysteine) peptidase inhibitor, clade F, member 2)
- Serping1 (serine (or cysteine) peptidase inhibitor, clade G, member 1)
- Tfpi (tissue factor pathway inhibitor)
- Thbd (thrombomodulin)
- Vwf (Von Willebrand factor)
